Set: pdlim5
Species: Homo sapiens
Database: Harmonizome dataset GeneRIF Biological Term Annotations
Description: PDZ and LIM domain 5. This gene encodes a member of a family of proteins that possess a 100-amino acid PDZ domain at the N terminus and one to three LIM domains at the C-terminus. This family member functions as a scaffold protein that tethers protein kinases to the Z-disk in striated muscles. It is thought to function in cardiomyocyte expansion and in restraining postsynaptic growth of excitatory synapses. Alternative splicing of this gene results in multiple transcript variants. [provided by RefSeq, Jan 2012] (NCBI Entrez Gene Database, 10611)
Set type: biological term
Association: gene-biological term associations from literature-supported statements describing functions of genes
Measurement: association by literature curation

Genes (3):
PDLIM5 NKX3-1 SLC22A3
